Organism: Drosophila melanogaster
Source: Alliance of Genome Resources disease annotations
Evidence codes: IEA electronic annotation

Associated genes (6):
- Ance (Angiotensin converting enzyme): implicated via orthology, IEA based on ACE (Hsa); IEA based on Ace (Rno)
- Acer (Angiotensin-converting enzyme-related): implicated via orthology, IEA based on Ace (Rno); IEA based on ACE (Hsa)
- Ance-4 (Ance-4): implicated via orthology, IEA based on ACE (Hsa)
- Ance-3 (Ance-3): implicated via orthology, IEA based on ACE (Hsa)
- Ance-5 (Ance-5): implicated via orthology, IEA based on ACE (Hsa)
- Ance-2 (Ance-2): implicated via orthology, IEA based on ACE (Hsa)

Disease: diastolic heart failure
Heart failure caused by abnormal myocardial relaxation during DIASTOLE leading to defective cardiac filling.
Identifier: DOID:9775
Synonyms: Diastolic Heart Failures
Parent terms: is a congestive heart failure
